TP53RK
Homo sapiens, Harmonizome dataset Pathway Commons Protein-Protein Interactions

TP53 regulating kinase.  (NCBI Entrez Gene Database, 112858)

Link: http://www.ncbi.nlm.nih.gov/gene/112858
Set type: interacting protein
Association: protein-protein associations from low-throughput or high-throughput protein-protein interaction data
Measurement: association by data aggregation

Genes (55):
- AARSD1 (alanyl-tRNA synthetase domain containing 1)
- ACTR2 (actin related protein 2)
- ACTR3 (actin related protein 3)
- AKT1 (AKT serine/threonine kinase 1)
- ATF2 (activating transcription factor 2)
- CALCOCO2 (calcium binding and coiled-coil domain 2)
- CALU (calumenin)
- CREBBP (CREB binding lysine acetyltransferase)
- DCTN1 (dynactin subunit 1)
- DPP9 (dipeptidyl peptidase 9)
- E2F1 (E2F transcription factor 1)
- E2F2 (E2F transcription factor 2)
- E2F3 (E2F transcription factor 3)
- E2F4 (E2F transcription factor 4)
- EEF2K (eukaryotic elongation factor 2 kinase)
- EFL1 (elongation factor like GTPase 1)
- ELAVL1 (ELAV like RNA binding protein 1)
- ELP3 (elongator acetyltransferase complex subunit 3)
- ERBB2 (erb-b2 receptor tyrosine kinase 2)
- GON7 (GON7 subunit of KEOPS complex)
- H3-3A (H3.3 histone A)
- HNF4A (hepatocyte nuclear factor 4 alpha)
- HSP90AA1 (heat shock protein 90 alpha family class A member 1)
- HSP90AB1 (heat shock protein 90 alpha family class B member 1)
- JUN (Jun proto-oncogene, AP-1 transcription factor subunit)
- KIFBP (kinesin family binding protein)
- LAGE3 (L antigen family member 3)
- LRRC2 (leucine rich repeat containing 2)
- MCC (MCC regulator of Wnt signaling pathway)
- METTL1 (methyltransferase 1, tRNA methylguanosine)
- NIF3L1 (NGG1 interacting factor 3 like 1)
- NSUN2 (NOP2/Sun RNA methyltransferase 2)
- NUP43 (nucleoporin 43)
- OSGEP (O-sialoglycoprotein endopeptidase)
- PANK4 (pantothenate kinase 4 (inactive))
- PATJ (PATJ crumbs cell polarity complex component)
- POLR2A (RNA polymerase II subunit A)
- PRAME (PRAME nuclear receptor transcriptional regulator)
- PRKACB (protein kinase cAMP-activated catalytic subunit beta)
- RANGAP1 (Ran GTPase activating protein 1)
- RBL2 (RB transcriptional corepressor like 2)
- RPRD1B (regulation of nuclear pre-mRNA domain containing 1B)
- SAE1 (SUMO1 activating enzyme subunit 1)
- SH3GL1 (SH3 domain containing GRB2 like 1, endophilin A2)
- SMARCA4 (SWI/SNF related BAF chromatin remodeling complex subunit ATPase 4)
- SMS (spermine synthase)
- SYNE1 (spectrin repeat containing nuclear envelope protein 1)
- TAF1 (TATA-box binding protein associated factor 1)
- THG1L (tRNA-histidine guanylyltransferase 1 like)
- TOM1L1 (target of myb1 like 1 membrane trafficking protein)
- TP53 (tumor protein p53)
- TPD52L2 (TPD52 like 2)
- TPRKB (TP53RK binding protein)
- UBC (ubiquitin C)
- UFM1 (ubiquitin fold modifier 1)
